microRNA set: cell death
Species: Mus musculus
Database: miEAA, miRPathDB GO Biological process mature

microRNAs (6):
- mmu-miR-135a-5p
- mmu-miR-1a-3p
- mmu-miR-654-5p
- mmu-miR-2861
- mmu-miR-151-5p
- mmu-miR-135b-5p
